Transcription factor: Irf1 (interferon regulatory factor 1) (part 1 of 3)
Species: Mus musculus
Database: TFLink, small- and large-scale evidence

Targets (8868):
1110004F10Rik, 1700020L13Rik, 1700028J19Rik, 1700056E22Rik, 1700064H15Rik, 1810024B03Rik, 1810049J17Rik, 1810062G17Rik, 2010109A12Rik, 2010315B03Rik, 2210016L21Rik, 2310022A10Rik, 2310033P09Rik, 2310034G01Rik, 2310057M21Rik, 2310061I04Rik, 2410002F23Rik, 2700049A03Rik, 2810021J22Rik, 2810408A11Rik, 3110001I22Rik, 3110070M22Rik, 3300002I08Rik, 4833439L19Rik, 4930408O17Rik,
4930503L19Rik, 4930524J08Rik, 4930535I16Rik, 4930553M12Rik, 4930558K02Rik, 4930564D02Rik, 4933406P04Rik, 4933408J17Rik, 4933424G06Rik, 4933427D14Rik, 4933430I17Rik, 6030452D12Rik, 6330409D20Rik, 6820408C15Rik, 9130008F23Rik, 9130213A22Rik, 9130230L23Rik, 9230109A22Rik, 9430015G10Rik, 9530068E07Rik, 9830107B12Rik, 9930022D16Rik, 9930111J21Rik1, 9930111J21Rik2, A530084C06Rik,
A630095N17Rik, A730061H03Rik, A830005F24Rik, A930002H24Rik, A930004D18Rik, A930033H14Rik, AA474408, Aaas, Aacs, Aadacl4fm2, Aagab, Aak1, Aamp, Aanat, Aar2, Aars2, Aarsd1, Aasdh, Aasdhppt, Aatk, AB124611, Abca1, Abca17, Abca3, Abca6,
Abca8a, Abca8b, Abca9, Abcb10, Abcb1b, Abcb7, Abcb8, Abcb9, Abcc1, Abcc10, Abcc3, Abcc4, Abcc5, Abcd2, Abcd3, Abce1, Abcf1, Abcf2, Abcf3, Abcg1, Abcg2, Abcg3, Abhd10, Abhd11, Abhd12,
Abhd13, Abhd15, Abhd16a, Abhd17b, Abhd18, Abhd2, Abhd3, Abhd4, Abi1, Abi3, Abitram, Abl1, Abl2, Ablim1, Abr, Abracl, Abraxas1, Abraxas2, Abtb1, Abtb2, Acaa1a, Acaa2, Acaca, Acacb, Acad11,
Acad12, Acad8, Acad9, Acadl, Acads, Acadsb, Acap2, Acap3, Acat1, Acat2, Acbd3, Acbd4, Acbd5, Acbd6, Accs, Acd, Acer3, Acin1, Acly, Aco1, Aco2, Acod1, Acot2, Acot6, Acot7,
Acot8, Acot9, Acox1, Acox3, Acp1, Acp2, Acp3, Acp5, Acp6, Acsf3, Acsl1, Acsl4, Acss2, Acta2, Actb, Actg1, Actl6a, Actn1, Actn3, Actn4, Actr1a, Actr1b, Actr2, Actr3, Actr3b,
Actr6, Actr8, Actrt3, Acvr1b, Acvr1c, Acvr2a, Acyp1, Acyp2, Ada, Adam11, Adam15, Adam17, Adam8, Adamts4, Adamts6, Adap1, Adar, Adck1, Adck5, Adcy7, Adcy9, Add1, Add3, Adgb, Adgre1,
Adgre4, Adgrg2, Adgrg6, Adgrl2, Adh5, Adh6a, Adhfe1, Adipor1, Adipor2, Adk, Adm, Adnp, Ado, Adora3, Adprh, Adprm, Adprs, Adra1a, Adrb2, Adrm1, Adsl, Adss1, Adss2, Aebp2, Aen,
Afdn, Aff1, Aff4, Afg1l, Afg2a, Afg3l2, Afmid, Aftph, Aga, Agap1, Agbl5, Agfg1, Agfg2, Aggf1, Agk, Agl, Agmo, Ago3, Agpat1, Agpat2, Agpat3, Agpat4, Agpat5, Agrn, Agrp,
Agtpbp1, Ahctf1, Ahcyl1, Ahcyl2, Ahdc1, Ahi1, Ahrr, Ahsa1, Ahsa2, AI987944, Aicda, Aida, Aif1, Aif1l, Aifm1, Aig1, Aim2, Aimp1, Aip, Airim, Ajuba, Ak2, Ak3, Ak4, Ak6,
Ak8, Ak9, Akap10, Akap11, Akap13, Akap17b, Akap7, Akap9, Akirin1, Akirin2, Akna, Akr1a1, Akr1b1, Akr1e1, Akr7a5, Akt1, Akt1s1, Akt2, Alad, Alas1, Alcam, Aldh18a1, Aldh1l1, Aldh2, Aldh3a2,
Aldh3b1, Aldh4a1, Aldh6a1, Aldh7a1, Aldoa, Alg1, Alg11, Alg12, Alg13, Alg14, Alg2, Alg3, Alg5, Alg8, Alg9, Alkbh1, Alkbh3, Alkbh4, Alkbh5, Alkbh7, Alkbh8, Alox5ap, Aloxe3, Alpk1, Alpk2,
Als2, Als2cl, Alyref, Alyref2, Ambra1, Amd1, Amdhd1, Amdhd2, Amer1, Amer2, Amigo2, Amigo3, Ammecr1l, Ampd2, Ampd3, Amy1, Amz2, Anapc1, Anapc13, Anapc15, Anapc16, Anapc2, Anapc5, Anapc7, Ang,
Angel2, Angpt2, Angptl3, Ank2, Ank3, Ankdd1b, Ankef1, Ankfy1, Ankhd1, Ankib1, Ankle1, Ankle2, Ankmy2, Ankrd12, Ankrd13a, Ankrd13c, Ankrd13d, Ankrd16, Ankrd17, Ankrd24, Ankrd27, Ankrd37, Ankrd40, Ankrd42, Ankrd44,
Ankrd50, Ankrd54, Ankrd6, Ankrd63, Ankrd65, Ankrd9, Anks1, Anks3, Ankub1, Anln, Ano10, Ano6, Ano8, Anp32a, Anp32e, Antkmt, Antxr2, Anxa1, Anxa11, Anxa2, Anxa2r2, Anxa3, Anxa5, Anxa6, Anxa7,
Aoah, Aox1, Ap1ar, Ap1g1, Ap1m1, Ap1s1, Ap1s3, Ap2b1, Ap2s1, Ap3b1, Ap3m1, Ap3m2, Ap3s1, Ap4b1, Ap4e1, Ap4m1, Ap4s1, Ap5b1, Ap5m1, Ap5s1, Ap5z1, Apaf1, Apbb1ip, Apbb2, Apbb3,
Apc, Apex1, Apex2, Aph1a, Aplf, Apobec1, Apobec3, Apobr, Apod, Apoe, Apol10b, Apol11a, Apol11b, Apol7a, Apol7c, Apol7e, Apol9b, Apool, Appl1, Aptx, Aqp9, Arap1, Arap2, Arc, Arel1,
Arf1, Arf2, Arf3, Arf4, Arf6, Arfgap1, Arfgap2, Arfgap3, Arfgef1, Arfgef2, Arfip1, Arfip2, Arfrp1, Arg1, Arhgap1, Arhgap10, Arhgap11a, Arhgap12, Arhgap15, Arhgap18, Arhgap21, Arhgap22, Arhgap24, Arhgap25, Arhgap26,
Arhgap27, Arhgap28, Arhgap30, Arhgap31, Arhgap45, Arhgap8, Arhgap9, Arhgdia, Arhgdib, Arhgef1, Arhgef10l, Arhgef12, Arhgef15, Arhgef17, Arhgef19, Arhgef2, Arhgef28, Arhgef37, Arhgef39, Arhgef40, Arhgef6, Arhgef7, Arhgef9, Arid1a, Arid1b,
Arid3b, Arid4a, Arid4b, Arid5a, Arid5b, Arih1, Arih2, Ark2n, Arl1, Arl10, Arl11, Arl13b, Arl14ep, Arl15, Arl2, Arl2bp, Arl3, Arl4a, Arl4c, Arl5a, Arl5b, Arl6, Arl6ip1, Arl6ip4, Arl6ip5,
Arl6ip6, Arl8a, Arl8b, Armc1, Armc5, Armc6, Armc7, Armc8, Armc9, Armcx5, Armcx6, Armh3, Arnt, Arpc1a, Arpc1b, Arpc2, Arpc3, Arpc4, Arpc5, Arpc5l, Arpin, Arpp19, Arrb1, Arrdc1, Arrdc3,
Arrdc4, Arsb, Arsg, Arsk, Art3, Artn, Arv1, Arvcf, Asah1, Asap1, Asb1, Asb11, Asb13, Asb15, Asb16, Asb3, Asb4, Asb6, Asb7, Asb8, Ascc1, Ascc2, Ascc3, Asf1a, Asgr2,
Ash1l, Asl, Asnsd1, Aspa, Asph, Aspscr1, Asrgl1, Ass1, Aste1, Asxl1, Asxl2, Atad1, Atad2, Atad2b, Atad3a, Ate1, Atf1, Atf2, Atf3, Atf5, Atf6, Atf7, Atf7ip, Atg10, Atg101,
Atg12, Atg13, Atg14, Atg16l1, Atg16l2, Atg3, Atg4c, Atg7, Atg9a, Atl3, Atm, Atn1, Atosa, Atosb, Atox1, Atp10a, Atp10d, Atp11a, Atp11c, Atp1a1, Atp1a2, Atp1a3, Atp1b2, Atp1b3, Atp2b1,
Atp2c1, Atp2c2, Atp5f1a, Atp5f1b, Atp5f1c, Atp5f1e, Atp5mc1, Atp5mc2, Atp5mc3, Atp5me, Atp5mf, Atp5mg, Atp5mj, Atp5mk, Atp5pb, Atp5pd, Atp5pf, Atp5po, Atp6v0a1, Atp6v0a2, Atp6v0b, Atp6v0c, Atp6v0d1, Atp6v0d2, Atp6v0e,
Atp6v1a, Atp6v1b2, Atp6v1c1, Atp6v1d, Atp6v1g1, Atp6v1g2, Atp6v1h, Atp7a, Atp7b, Atp8a1, Atp8b2, Atp8b4, Atp9a, Atp9b, Atpaf1, Atpaf2, Atpsckmt, Atr, Atraid, Atrip, Atrnl1, Atxn1, Atxn2, Atxn2l, Atxn3,
Atxn7, Atxn7l1, Atxn7l2, Atxn7l3, AU040320, Auh, Aunip, Aup1, Aurka, Aurkaip1, Aurkb, Aven, Avpi1, AW146154, AW554918, Axin1, Axl, AY074887, Azi2, Azin1, B230217C12Rik, B230307C23Rik, B2m, B3galnt2, B3galt2,
B3galt6, B3gat3, B3gnt2, B3gnt3, B3gnt7, B3gnt8, B430305J03Rik, B4galnt1, B4galnt3, B4galt1, B4galt3, B4galt5, B4galt7, B4gat1, B930094E09Rik, B9d1, B9d2, Babam1, Bad, Bag1, Bag3, Bag4, Bag5, Bag6, Bahcc1,
Baiap2, Baiap2l1, Bambi, Banf1, Bank1, Banp, Bap1, Bard1, Batf, Batf2, Batf3, Baz1a, Baz1b, Baz2a, Baz2b, Bbc3, Bbip1, Bbof1, Bbs10, Bbs5, Bbs9, Bbx, BC024978, BC025920, BC034090,
BC035044, BC049762, BC106179, Bcar3, Bcas1, Bcas2, Bcas3, Bcat1, Bccip, Bcdin3d, Bckdha, Bckdhb, Bckdk, Bcl10, Bcl11a, Bcl2, Bcl2a1a, Bcl2a1b, Bcl2a1c, Bcl2a1d, Bcl2l1, Bcl2l11, Bcl2l12, Bcl2l14, Bcl3,
Bcl6, Bcl7a, Bcl7b, Bcl7c, Bcl9, Bcl9l, Bco2, Bcor, Bcorl1, Bcs1l, Bdh1, Becn1, Bend3, Bend6, Best1, Bet1, Bet1l, Bfar, Bhlhe40, Bhlhe41, Bicd2, Bicdl1, Bid, Bin1, Birc2,
Birc3, Birc5, Birc6, Bivm, Blcap, Blm, Blmh, Blnk, Bloc1s1, Bloc1s2, Bloc1s3, Bloc1s6, Bltp1, Bltp3a, Bltp3b, Blvra, Blvrb, Blzf1, Bmal1, Bmf, Bmi1, Bmp2k, Bmp8a, Bmpr2, Bms1,
Bmyc, Bnip1, Bnip2, Bnip3l, Boc, Bod1, Bod1l, Bola1, Bola2, Boll, Bop1, Bora, Borcs6, Borcs7, Borcs8, Bpgm, Bpifc, Bpnt1, Bptf, Braf, Brap, Brat1, Brca1, Brca2, Brd10,
Brd2, Brd3, Brd4, Brd7, Brd8, Brd9, Brdt, Brf2, Bri3, Bri3bp, Brinp3, Brip1, Brix1, Brk1, Brme1, Brms1l, Brox, Brpf1, Brwd3, Bscl2, Bsdc1, Bsg, Bspry, Bst1, Bst2,
Bsx, Btaf1, Btbd10, Btbd16, Btbd19, Btbd2, Btbd7, Btbd8, Btc, Btf3, Btf3l4, Btg1, Btg2, Btg3, Btk, Btla, Btnl2, Btnl9, Btrc, Bub1, Bub1b, Bub3, Bud13, Bud23, Bud31,
Bzw1, Bzw2, C030005K15Rik, C130050O18Rik, C1galt1, C1qa, C1qb, C1qbp, C1qc, C1qtnf12, C1qtnf6, C1ra, C2, C2cd2, C2cd3, C2cd5, C3, C3ar1, C5ar1, C5ar2, C730034F03Rik, C8g, Ca11, Ca13, Ca7,
Ca8, Caap1, Cab39, Cab39l, Cabcoco1, Cables2, Cabyr, Cacfd1, Cacna2d2, Cacna2d4, Cacnb1, Cacnb2, Cacnb3, Cactin, Cacybp, Cad, Cadps2, Cage1, Calcoco1, Calcrl, Calhm5, Calhm6, Calm1, Calm2, Calm3,
Calml3, Calr, Camk1, Camk1d, Camk2a, Camk2b, Camk2d, Camk2g, Camk2n2, Camkk2, Camkmt, Caml, Camp, Camsap2, Camta2, Cand1, Cant1, Canx, Cap1, Capn10, Capn15, Capn2, Capn3, Capn5, Capn7,
Capns1, Caprin1, Caprin2, Capza1, Capza2, Capzb, Carf, Carinh, Carm1, Carmil1, Carnmt1, Casc3, Cask, Caskin1, Casp12, Casp2, Casp3, Casp4, Casp7, Casp8, Casp8ap2, Casp9, Cass4, Cast, Castor2,
Cat, Catsper2, Catspere2, Catsperg1, Cav1, Cav2, Cavin1, Cbfb, Cbl, Cbll1, Cbln3, Cbr2, Cbr3, Cbr4, Cbx1, Cbx5, Cbx6, Cbx7, Cby1, Cc2d1b, Ccar1, Ccar2, Ccdc107, Ccdc112, Ccdc117,
Ccdc12, Ccdc122, Ccdc126, Ccdc127, Ccdc13, Ccdc137, Ccdc138, Ccdc146, Ccdc15, Ccdc150, Ccdc159, Ccdc162, Ccdc163, Ccdc17, Ccdc174, Ccdc18, Ccdc180, Ccdc186, Ccdc191, Ccdc25, Ccdc28a, Ccdc28b, Ccdc30, Ccdc38, Ccdc40,
Ccdc43, Ccdc47, Ccdc50, Ccdc57, Ccdc59, Ccdc6, Ccdc61, Ccdc63, Ccdc66, Ccdc69, Ccdc71, Ccdc73, Ccdc74a, Ccdc77, Ccdc7b, Ccdc85b, Ccdc85c, Ccdc86, Ccdc88a, Ccdc88b, Ccdc88c, Ccdc89, Ccdc9, Ccdc90b, Ccdc93,
Ccdc97, Ccdc9b, Cchcr1, Ccl12, Ccl17, Ccl2, Ccl22, Ccl24, Ccl3, Ccl4, Ccl5, Ccl6, Ccl7, Ccl8, Ccl9, Ccm2, Ccn3, Ccna2, Ccnb1, Ccnb2, Ccnc, Ccnd1, Ccnd2, Ccnd3, Ccndbp1,
Ccne1, Ccne2, Ccng1, Ccng2, Ccnh, Ccni, Ccnj, Ccnk, Ccnl1, Ccnl2, Ccno, Ccnq, Ccnt1, Ccnt2, Ccny, Ccnyl1, Ccp110, Ccpg1, Ccr1, Ccr10, Ccr2, Ccr4, Ccr5, Ccr9, Ccrl2,
Ccsap, Cct2, Cct3, Cct4, Cct5, Cct6b, Cct7, Cct8, Ccz1, Cd14, Cd151, Cd164, Cd1d1, Cd200r3, Cd200r4, Cd226, Cd244a, Cd247, Cd24a, Cd27, Cd274, Cd28, Cd2ap, Cd2bp2, Cd300a,
Cd300c2, Cd300e, Cd300lb, Cd300lf, Cd302, Cd33, Cd36, Cd37, Cd38, Cd3e, Cd3g, Cd40, Cd44, Cd46, Cd47, Cd48, Cd52, Cd53, Cd55, Cd63, Cd68, Cd69, Cd72, Cd74, Cd80,
Cd82, Cd83, Cd84, Cd86, Cd93, Cd96, Cd99l2, Cdadc1, Cdan1, Cdc123, Cdc14a, Cdc14b, Cdc16, Cdc20, Cdc23, Cdc25a, Cdc26, Cdc27, Cdc34, Cdc37, Cdc37l1, Cdc40, Cdc42, Cdc42bpb, Cdc42ep2,
Cdc42ep4, Cdc42se1, Cdc42se2, Cdc45, Cdc50a, Cdc7, Cdc73, Cdca2, Cdca3, Cdca4, Cdca5, Cdca7, Cdca7l, Cdca8, Cdh1, Cdh23, Cdin1, Cdip1, Cdipt, Cdiptos, Cdk1, Cdk11b, Cdk12, Cdk13, Cdk14,
Cdk16, Cdk17, Cdk19, Cdk2, Cdk20, Cdk2ap1, Cdk4, Cdk5, Cdk5rap1, Cdk5rap2, Cdk5rap3, Cdk6, Cdk7, Cdk8, Cdk9, Cdkal1, Cdkl2, Cdkl3, Cdkl4, Cdkl5, Cdkn1a, Cdkn1c, Cdkn2a, Cdkn2aip, Cdkn2b,
Cdkn2c, Cdkn2d, Cdnf, Cdon, Cdpf1, Cdr2, Cds1, Cds2, Cdt1, Cdv3, Cdyl, Cdyl2, Cebpa, Cebpb, Cebpd, Cebpe, Cebpg, Cebpz, Cecr2, Celf1, Celf2, Celf4, Celf5, Celf6, Celsr1,
Celsr3, Cemip, Cenatac, Cenpa, Cenpc1, Cenpe, Cenpk, Cenpl, Cenpm, Cenpn, Cenpo, Cenpp, Cenpq, Cenps, Cenpt, Cenpu, Cenpv, Cenpx, Cep104, Cep112, Cep120, Cep128, Cep131, Cep152, Cep162,
Cep164, Cep170, Cep20, Cep250, Cep290, Cep295, Cep350, Cep41, Cep44, Cep55, Cep57, Cep57l1, Cep63, Cep70, Cep76, Cep83, Cep85, Cep95, Cep97, Cept1, Cercam, Cerkl, Cers2, Cers5, Cers6,
Cert1, Cetn4, Cfap119, Cfap126, Cfap144, Cfap184, Cfap20, Cfap210, Cfap221, Cfap263, Cfap300, Cfap36, Cfap44, Cfap45, Cfap52, Cfap53, Cfap54, Cfap58, Cfap74, Cfap77, Cfap91, Cfap97d1, Cfb, Cfdp1, Cfh,
Cfl1, Cfl2, Cflar, Cfp, Cgas, Cgref1, Chac1, Chac2, Chaf1b, Champ1, Chchd1, Chchd2, Chchd3, Chchd4, Chchd5, Chchd6, Chchd7, Chd1, Chd1l, Chd2, Chd6, Chd7, Chd8, Chd9, Chek1,
Chek2, Cherp, Chfr, Chic2, Chid1, Chil3, Chka, Chkb, Chm, Chmp1a, Chmp1b2, Chmp3, Chmp4b, Chmp5, Chmp6, Chmp7, Chn2, Chordc1, Chp1, Chpf, Chpf2, Chpt1, Chrm3, Chrnb2, Chst11,
Chst15, Chsy1, Chtf8, Chtop, Chuk, Churc1, Ciao1, Ciao2a, Ciao3, Ciapin1, Ciart, Cib1, Cic, Cideb, Cidec, Ciita, Cilk1, Cinp, Cipc, Cirbp, Cirsr, Cisd2, Cish, Cited2, Ciz1,
Ckap2, Ckap2l, Ckap5, Cks1b, Cks2, Clasp1, Clasp2, Clasrp, Clcc1, Clcn2, Clcn3, Clcn4, Clcn5, Clcn6, Clcn7, Clcnkb, Cldn10, Cldn23, Cldnd1, Clec12a, Clec1a, Clec2d, Clec2i, Clec4a1, Clec4a2,
Clec4a3, Clec4a4, Clec4b1, Clec4d, Clec4e, Clec4n, Clec5a, Clec7a, Clhc1, Clic1, Clic4, Clic5, Clint1, Clip1, Clip2, Clip4, Clk1, Clk3, Clk4, Cln3, Cln5, Cln8, Clns1a, Clock, Clp1,
Clpb, Clpp, Clptm1, Clptm1l, Clpx, Clrn3, Clta, Cltc, Cltrn, Cluh, Cmah, Cmc1, Cmc2, Cmip, Cmklr1, Cmpk1, Cmpk2, Cmss1, Cmtm3, Cmtm6, Cmtr1, Cnbd2, Cnep1r1, Cnih1, Cnih4,
Cnksr3, Cnnm3, Cnnm4, Cnot1, Cnot10, Cnot11, Cnot12, Cnot2, Cnot3, Cnot4, Cnot6, Cnot6l, Cnot7, Cnot8, Cnp, Cnppd1, Cnpy2, Cnpy3, Cnpy4, Cnr1, Cnr2, Cnrip1, Cnst, Cntd1, Cntln,
Cntnap1, Cntrl, Cntrob, Coa3, Coa5, Coa6, Coa7, Coa8, Coasy, Cobll1, Cog1, Cog3, Cog4, Cog7, Cog8, Col11a2, Col14a1, Col15a1, Col17a1, Col1a1, Col23a1, Col4a2, Colgalt1, Commd1, Commd1b,
Commd2, Commd3, Commd4, Commd5, Commd6, Commd8, Comtd1, Cop1, Copa, Copb1, Cope, Copg1, Cops2, Cops3, Cops4, Cops5, Cops6, Cops7a, Cops7b, Cops8, Cops9, Coq10b, Coq2, Coq3, Coq4,
Coq5, Coq7, Coq8a, Coq9, Coro1a, Coro2a, Cotl1, Cox10, Cox11, Cox15, Cox16, Cox17, Cox18, Cox19, Cox20, Cox7a2, Cox7a2l, Cox7b, Cox7c, Cox8a, Cp, Cpap, Cpd, Cpeb2, Cpeb3,
Cpeb4, Cped1, Cplane2, Cpne1, Cpne3, Cpne8, Cpne9, Cpped1, Cpsf1, Cpsf2, Cpsf3, Cpsf4, Cpsf7, Cpt1a, Cpxcr1, Cr1l, Cramp1, Crat, Crbn, Crcp, Creb1, Creb3, Creb5, Crebl2, Crebrf,
Crebzf, Creg1, Creg2, Creld1, Creld2, Crem, Crlf1, Crlf2, Crot, Crtc2, Crxos, Cry1, Cry2, Cryab, Cryba4, Crygn, Cryl1, Cryz, Cryzl1, Cs, Csde1, Cse1l, Csf1, Csf1r, Csf2ra,
Csf2rb, Csf2rb2, Csf3, Csf3r, Csgalnact2, Csk, Csnk1a1, Csnk1d, Csnk1g1, Csnk1g2, Csnk1g3, Csnk2b, Cspg5, Cspp1, Csrnp1, Csrp1, Cst3, Cst7, Csta2, Cstb, Cstdc2, Cstf1, Cstf2t, Cstf3, Ctbp1,
Ctbp2, Ctcf, Ctdp1, Ctdsp1, Ctdsp2, Ctdspl2, Ctf1, Ctla2b, Ctla4, Ctnna1, Ctnna3, Ctnnal1, Ctnnb1, Ctnnd1, Ctns, Ctr9, Ctsa, Ctsc, Ctsd, Ctse, Ctsh, Ctsl, Ctso, Ctss, Ctsz,
Cttn, Ctu1, Ctu2, Cuedc2, Cul1, Cul2, Cul3, Cul4a, Cul4b, Cul5, Cutc, Cux1, Cux2, Cwc15, Cwc22, Cwc25, Cwc27, Cwf19l1, Cwf19l2, Cx3cl1, Cxadr, Cxcl10, Cxcl11, Cxcl16, Cxcl2,
Cxcl9, Cxxc1, Cxxc4, Cyb561, Cyb561a3, Cyb561d1, Cyb561d2, Cyb5a, Cyb5b, Cyb5d1, Cyb5d2, Cyb5r1, Cyba, Cybb, Cybc1, Cycs, Cyfip1, Cyhr1, Cyld, Cyp11a1, Cyp17a1, Cyp1b1, Cyp27a1, Cyp2j9, Cyp2r1,
Cyp39a1, Cyp4f13, Cyp4f17, Cyp4v3, Cyp51, Cyp7b1, Cyren, Cyrib, Cys1, Cysltr1, Cysltr2, Cystm1, Cyth1, Cyth3, Cyth4, Cytip, D16Ertd472e, D2hgdh, D5Ertd579e, D630036H23Rik, D6Ertd527e, D830039M14Rik, D8Ertd738e, Dab2, Dab2ip,
Dach1, Dact3, Dad1, Dag1, Dagla, Daglb, Dalrd3, Dap, Dap3, Dapk2, Dapk3, Dapp1, Dars1, Dars2, Daxx, Dazap1, Dazap2, Dbf4, Dbi, Dbndd2, Dbnl, Dbp, Dbr1, Dbt, Dcaf1,
Dcaf10, Dcaf11, Dcaf13, Dcaf15, Dcaf17, Dcaf6, Dcaf8, Dcakd, Dclk1, Dclk2, Dclre1a, Dclre1b, Dclre1c, Dcp1a, Dcp2, Dcph1, Dcps, Dcstamp, Dctn2, Dctn4, Dctn5, Dctn6, Dcun1d1, Dcun1d2, Dcun1d3,
Dcun1d4, Ddb1, Ddb2, Ddc, Ddhd1, Ddhd2, Ddi2, Ddias, Ddit3, Ddit4, Ddn, Ddost, Ddrgk1, Ddx1, Ddx10, Ddx11, Ddx17, Ddx18, Ddx19a, Ddx19b, Ddx20, Ddx21, Ddx23, Ddx24, Ddx27,
Ddx31, Ddx39b, Ddx3x, Ddx41, Ddx42, Ddx46, Ddx47, Ddx49, Ddx50, Ddx51, Ddx52, Ddx54, Ddx55, Ddx56, Ddx59, Ddx6, Ddx60, Decr1, Decr2, Dedd, Def8, Degs1, Dennd10, Dennd1a, Dennd1b,
Dennd1c, Dennd2c, Dennd2d, Dennd3, Dennd4a, Dennd4b, Dennd4c, Dennd5a, Dennd6b, Denr, Depdc1b, Depp1, Derpc, Desi1, Desi2, Dffa, Dffb, Dgat1, Dgat2, Dgcr8, Dgkg, Dgkz, Dglucy, Dguok, Dhcr7,
Dhdds, Dhdh, Dhfr, Dhodh, Dhps, Dhrs1, Dhrs11, Dhrs13, Dhrs3, Dhrs7, Dhrs7b, Dhrs9, Dhx15, Dhx16, Dhx29, Dhx30, Dhx33, Dhx34, Dhx36, Dhx37, Dhx38, Dhx40, Dhx58, Dhx8, Dhx9,
Diaph1, Diaph2, Diaph3, Dido1, Dimt1, Dio2, Dipk1a, Dipk2a, Diras2, Dis3, Dis3l, Dis3l2, Disc1, Disp1, Disp3, Dixdc1, Dkc1, Dlec1, Dlg3, Dlgap4, Dlgap5, Dll1, Dlst, Dlx1, Dmac1,
Dmac2, Dmap1, Dmpk, Dmtf1, Dmtn, Dmwd, Dmxl1, Dmxl2, Dna2, Dnaaf1, Dnaaf10, Dnaaf19, Dnaaf2, Dnaaf4, Dnaaf5, Dnah1, Dnah17, Dnah2, Dnai1, Dnai2, Dnaja1, Dnaja2, Dnaja3, Dnajb1, Dnajb11,
Dnajb12, Dnajb2, Dnajb4, Dnajb6, Dnajb9, Dnajc10, Dnajc11, Dnajc13, Dnajc14, Dnajc16, Dnajc17, Dnajc18, Dnajc19, Dnajc2, Dnajc22, Dnajc24, Dnajc27, Dnajc28, Dnajc3, Dnajc30, Dnajc5, Dnajc7, Dnajc8, Dnal4, Dnali1,
Dnase1l1, Dnase1l2, Dnase1l3, Dnase2a, Dnd1, Dnlz, Dnm1l, Dnmt1, Dnmt3a, Dnmt3l, Dnpep, Dnttip1, Dnttip2, Dock1, Dock10, Dock2, Dock3, Dock4, Dock5, Dock8, Dock9, Dohh, Dok2, Dok3, Dolk,
Dolpp1, Donson, Dop1b, Dot1l, Dpagt1, Dpcd, Dpep2, Dpf1, Dpf2, Dpf3, Dph1, Dph3, Dph5, Dph6, Dpm1, Dpm2, Dpp7, Dpp8, Dpp9, Dpy19l1, Dpy19l4, Dpy30, Dpysl2, Dpysl5, Dram1,
Dram2, Drap1, Drc8, Drg1, Drg2, Dscc1, Dse, Dsn1, Dst, Dstn, Dstyk, Dtd1, Dthd1, Dtl, Dtna, Dtnb, Dtwd1, Dtwd2, Dtx3, Dtx3l, Dtx4, Dtymk, Dus1l, Dus2, Dusp1,
Dusp10, Dusp11, Dusp13, Dusp14, Dusp16, Dusp19, Dusp2, Dusp22, Dusp28, Dusp3, Dusp4, Dusp5, Dusp6, Dusp7, Dut, Dux, Dxo, Dym, Dync1i2, Dync1li2, Dynll2, Dynlrb1, Dynlrb2, Dynlt1, Dynlt2b,
Dynlt4, Dynlt5, Dyrk1b, Dyrk2, Dyrk3, Dzank1, E030018B13Rik, E030030I06Rik, E130116L18Rik, E2f1, E2f2, E2f3, E2f4, E2f5, E2f8, Eaf1, Eaf2, Eapp, Ears2, Ebag9, Ebf2, Ebf4, Ebi3, Ebna1bp2, Ebp,
Ebpl, Ecd, Ece1, Ece2, Ech1, Echdc1, Echdc3, Echs1, Eci1, Eci2, Ecm2, Ecpas, Ecsit, Ect2, Edc4, Edem1, Edem2, Edem3, Edf1, Edn1, Ednrb, Edrf1, Eea1, Eed, Eef1a1,
Eef1akmt1, Eef1akmt2, Eef1akmt3, Eef1akmt4, Eef1b2, Eef1d, Eef1g, Eef2, Eef2k, Eefsec, Eeig1, Eeig2, Eepd1, Efcab11, Efcab14, Efcab3, Efcab5, Efcab7, Efcab9, Efemp2, Efhb, Efhd2, Efl1, Efnb2, Efr3a,
Efs, Eftud2, Egfr, Egln1, Egln2, Egr1, Egr2, Egr3, Ehbp1, Ehbp1l1, Ehd1, Ehd4, Ehf, Ehmt1, Ehmt2, Eid2b, Eif1, Eif1a, Eif1ad, Eif2a, Eif2ak1, Eif2ak2, Eif2ak3, Eif2b1, Eif2b3,
Eif2b4, Eif2b5, Eif2d, Eif2s1, Eif2s2, Eif2s3x, Eif3b, Eif3c, Eif3d, Eif3e, Eif3f, Eif3h, Eif3i, Eif3j1, Eif3k, Eif3l, Eif3m, Eif4a1, Eif4a2, Eif4b, Eif4e, Eif4e3, Eif4ebp1, Eif4enif1, Eif4g1,
Eif4g2, Eif4h, Eif5a, Eif5b, Eif6, Eipr1, Elac2, Elavl2, Elf1, Elf2, Elf4, Elk3, Elk4, Ell, Ell2, Ell3, Elmo1, Elmo2, Elmod2, Elmod3, Eloa, Elob, Eloc, Elovl1, Elovl3,
Elovl5, Elovl6, Elp1, Elp2, Elp3, Elp4, Elp6, Emc1, Emc3, Emc4, Emc6, Emc7, Emc8, Emc9, Emcn, Eme1, Eme2, Emg1, Emilin1, Emilin2, Eml2, Eml3, Eml4, Eml6, Emp1,
Emp3, Emsy, Enah, Endod1, Engase, Enho, Enkur, Eno4, Enoph1, Enpp2, Enpp4, Ensa, Enthd1, Entpd1, Entpd7, Entr1, Entrep2, Eny2, Eogt, Eomes, Ep300, Ep400, Epas1, Epb41, Epb41l1,
Epb41l2, Epb41l4b, Epb41l5, Epc1, Epg5, Epha7, Ephb2, Ephb3, Ephx3, Epm2aip1, Epn1, Epo, Epop, Eprs1, Eps15, Eps15l1, Eps8, Epsti1, Eral1, Erap1, Erbb3, Erbin, Erc1, Ercc1, Ercc2,
Ercc4, Ercc6l, Ercc6l2, Ercc8, Erg28, Ergic2, Erh, Eri1, Eri2, Eri3, Erich1, Erich6, Erlec1, Erlin1, Erlin2, Ermp1, Ern1, Ero1a, Ero1b, Erp44, Esco1, Esco2, Esd, Esf1, Esp38,
Espl1, Espn, Esr1, Esrp1, Esrra, Ess2, Esyt1, Esyt2, Etf1, Etfa, Etfb, Etfbkmt, Etfdh, Etl4, Etnk1, Ets1, Ets2, Etv1, Etv3, Etv4, Etv5, Etv6, Eva1c, Evi2a, Evi2b,
Evi5, Evi5l, Evl, Evpl, Ewsr1, Exd1, Exd2, Exo1, Exo5, Exoc1, Exoc2, Exoc3, Exoc3l4, Exoc5, Exoc6, Exoc7, Exosc1, Exosc10, Exosc3, Exosc4, Exosc5, Exosc7, Exosc8, Exph5, Ext1,
Extl2, Eya1, Eya3, Ezh2, Ezr, F10, F2rl1, F3, F830016B08Rik, Faap20, Fabp1, Fabp4, Fabp9, Fadd, Fads2, Faf1, Faf2, Fah, Fahd1, Fahd2a, Faim, Faiml, Fam107b, Fam110a, Fam111a,
Fam114a1, Fam114a2, Fam117a, Fam117b, Fam120b, Fam131a, Fam133b, Fam135a, Fam13b, Fam149b, Fam162a, Fam162b, Fam168a, Fam168b, Fam171a2, Fam171b, Fam174a, Fam174c, Fam178b, Fam187b, Fam193a, Fam193b, Fam20a, Fam20b, Fam20c,
Fam216a, Fam219a, Fam221a, Fam222a, Fam222b, Fam227a, Fam227b, Fam229b, Fam237b, Fam3c, Fam43a, Fam53a, Fam53b, Fam53c, Fam72a, Fam76b, Fam89b, Fam8a1, Fam98b, Fam98c, Fan1, Fanca, Fancb, Fancc, Fancd2,
Fanci, Fancl, Far1, Farsa, Farsb, Fas, Fasn, Fastk, Fastkd1, Fastkd2, Fastkd3, Fastkd5, Fat4, Fbh1, Fbl, Fblim1, Fbn1, Fbrsl1, Fbxl12, Fbxl13, Fbxl14, Fbxl15, Fbxl17, Fbxl18, Fbxl19,
Fbxl20, Fbxl3, Fbxl4, Fbxl6, Fbxl8, Fbxl9, Fbxo11, Fbxo17, Fbxo22, Fbxo24, Fbxo25, Fbxo27, Fbxo28, Fbxo30, Fbxo31, Fbxo32, Fbxo33, Fbxo34, Fbxo36, Fbxo38, Fbxo4, Fbxo40, Fbxo42, Fbxo45, Fbxo46,
Fbxo48, Fbxo5, Fbxo6, Fbxo7, Fbxo8, Fbxo9, Fbxw10, Fbxw11, Fbxw2, Fbxw27, Fbxw4, Fbxw7, Fbxw8, Fbxw9, Fcer1g, Fcf1, Fcgr1, Fcgr2b, Fcgr3, Fcgr4, Fcho1, Fcho2, Fchsd2, Fcrl1, Fcrl2,
Fcrl5, Fcsk, Fdft1, Fdps, Fdx2, Fdxacb1, Fdxr, Fech, Fem1a, Fem1b, Fem1c, Fen1, Fermt1, Ferry3, Fes, Fez2, Ffar4, Fgd3, Fgd4, Fgd6, Fgf1, Fgf15, Fgf20, Fgf23, Fgf9,
Fgfbp1, Fgfr1op2, Fgfr2, Fgfrl1, Fggy, Fgl2, Fgr, Fh1, Fhad1, Fhip1b, Fhip2a, Fhl3, Fhod1, Fibp, Ficd, Fig4, Fignl1, Filip1l, Fip1l1, Fis1, Fiz1, Fkbp15, Fkbp1a, Fkbp2, Fkbp3,
Fkbp5, Fkbp8, Flad1, Flcn, Fli1, Flii, Flna, Flot1, Flrt2, Flt3l, Flt4, Flvcr1, Flvcr2, Fmc1, Fmn1, Fmnl1, Fmo5, Fmr1, Fn1, Fnbp1, Fnbp1l, Fnbp4, Fndc3a, Fndc3b, Fndc7,
Fnip1, Fnip2, Fnta, Fntb, Focad, Fos, Fosb, Fosl1, Fosl2, Foxa2, Foxa3, Foxb2, Foxc1, Foxd2, Foxf1, Foxj1, Foxj2, Foxj3, Foxk2, Foxm1, Foxn3, Foxo1, Foxo3, Foxp1, Foxp3,
Foxq1, Foxred2, Fpgs, Fpgt, Fpr1, Fpr2, Fpr3, Fra10ac1, Frat1, Frat2, Frem2, Frg1, Frg2f1, Frmd4a, Frmd4b, Frmd5, Frmd6, Frmd8, Frrs1, Frs2, Frs3, Fry, Fryl, Fscn1, Fst,
Fstl1, Fth1, Ftl1, Fto, Ftsj1, Ftsj3, Fubp1, Fubp3, Fuca1, Fuca2, Fundc1, Fuom, Furin, Fus, Fut10, Fut7, Fut8, Fuz, Fxn, Fxr1, Fxr2, Fxyd3, Fxyd5, Fyb1, Fyco1,
Fyn, Fyttd1, Fzd1, Fzd4, Fzd7, Fzr1, G2e3, G3bp1, G3bp2, G6pc3, G6pdx, Gaa, Gab1, Gab2, Gab3, Gabarap, Gabarapl1, Gabarapl2, Gabpa, Gabpb1, Gabpb2, Gad2, Gadd45a, Gadd45b, Gadd45g,
Gadd45gip1, Gak, Gal3st1, Galc, Gale, Galk2, Galm, Galnt1, Galnt10, Galnt11, Galnt3, Galnt7, Galnt9, Galr3, Galt, Gamt, Ganab, Ganc, Gapdh, Gapt, Gapvd1, Gar1, Garem1, Garin1b, Garin3,
Garnl3, Gars1, Gart, Gas1, Gas2, Gas2l1, Gas2l3, Gas7, Gata3, Gata3un, Gatad1, Gatad2a, Gatad2b, Gatb, Gatc, Gba1, Gba2, Gbf1, Gbgt1, Gbp10, Gbp11, Gbp2, Gbp2b, Gbp4, Gbp5,
Gbp6, Gbp7, Gbp8, Gbp9, Gca, Gcat, Gcc1, Gcdh, Gclm, Gcm2, Gcnt1, Gcnt2, Gda, Gdap2, Gdf9, Gdi2, Gdpd5, Gdpgp1, Gem, Gemin2, Gemin7, Gemin8, Gen1, Get3, Get4,
Gfi1b, Gfm1, Gfm2, Gfod1, Gfpt1, Gfus, Gga1, Gga3, Ggact, Ggct, Ggcx, Ggh, Ggn, Ggnbp1, Ggnbp2, Ggps1, Ggt7, Ggta1, Ghr, Gid4, Gid8, Gigyf2, Gimap5, Gimap7, Gimap9,
Gin1, Ginm1, Gins1, Gins2, Gipc1, Gipc3, Git1, Git2, Gjc2, Gla, Glb1l, Glcci1, Glce, Glg1, Gli1, Glipr1, Glipr2, Glis1, Glis3, Glmn, Glod4, Glrx, Glrx2, Glrx5, Gls,
Glt28d2, Glt6d2, Glt8d1, Glt8d2, Glud1, Glul, Glyr1, Gm10113, Gm10382, Gm10384, Gm10392, Gm10447, Gm10549, Gm10643, Gm10645, Gm10699, Gm10715, Gm10717, Gm10718, Gm10719, Gm10720, Gm10722, Gm10762, Gm10941, Gm10961,
Gm11077, Gm11146, Gm11168, Gm11172, Gm11175, Gm12185, Gm12353, Gm13889, Gm14548, Gm16253, Gm17268, Gm17324, Gm17535, Gm17655, Gm19345, Gm19684, Gm20390, Gm20403, Gm20431, Gm20441, Gm20449, Gm20479, Gm20661, Gm20695, Gm20696,
Gm20715, Gm21738, Gm21836, Gm21974, Gm21985, Gm266, Gm26920, Gm26938, Gm26965, Gm27021, Gm27029, Gm28036, Gm28041, Gm28043, Gm28044, Gm28047, Gm28051, Gm28053, Gm28557, Gm28778, Gm29094, Gm29394, Gm29427, Gm29609, Gm3625
